Periapical Granuloma
Homo sapiens, Harmonizome dataset DisGeNET Gene-Disease Associations

Link: https://www.disgenet.org/browser/0/1/0/C0031029
Set type: disease
Association: gene-disease associations curated from genetic association studies
Measurement: genetic association by data aggregation from genome-wide association and other genetic association studies

Genes (40):
NOS2, PDPN, FOXO3, TGFB1, LGALS1, HSPB2, SIRT1, IL33, CXCL11, EP300, HSPB3, CD34, PTGS2, ICAM1, MMP1, CD8A, IL1B, MDK, TNF, MMP13, IL17A, TNFRSF11B, ITGA4, VEGFA, HSPB1,
B3GAT1, IFNG, IL1A, CD79A, TNFSF11, CD163, TP63, IL2RG, CEACAM8, SIRT2, MMP9, CCR5, FOXP3, MMP2, VIP
